# glycoproteinosis

Organism: Mus musculus
Source: Alliance of Genome Resources disease annotations
Evidence codes: IEA electronic annotation; TAS traceable author statement

A mucolipidosis that is characterized by a deficiency of the enzyme alpha-N -acetyl neuraminidase (sialidase).

Associated genes (5):
- Gnptg (N-acetylglucosamine-1-phosphotransferase, gamma subunit): implicated via orthology, IEA based on GNPTG (Hsa)
- Mcoln1 (mucolipin 1): implicated via orthology, IEA based on MCOLN1 (Hsa), Trpml (Dme)
- Mcoln2 (mucolipin 2): implicated via orthology, IEA based on Trpml (Dme)
- Mcoln3 (mucolipin 3): implicated via orthology, IEA based on Trpml (Dme)
- Neu1 (neuraminidase 1): implicated, TAS (Neu1<a>) PMID:9425240; TAS (Neu1<tm1Adz>) PMID:12023988

Further genes annotated to more specific terms (5):
- Cdc42 (cell division cycle 42)
- Gnptab (N-acetylglucosamine-1-phosphate transferase, alpha and beta subunits)
- Myo5a (myosin VA)
- Myo5b (myosin VB)
- Myo5c (myosin VC)

Identifier: DOID:3343
Synonyms: cherry red spot myoclonus syndrome; ganglioside sialidase deficiency disease; mucolipidosis type III; pseudo-Hurler disease; pseudo-Hurler diseases; Pseudo Hurler Polydystrophy
Parent terms: is a mucolipidosis; is a carbohydrate metabolic disorder; is a Metabolic Bone Diseases; is a Lysosomal Storage Diseases, Nervous System
Child terms with annotated genes: microvillus inclusion disease (4); mucolipidosis II alpha/beta (1); mucolipidosis III alpha/beta (1); mucolipidosis III gamma (1)
